Organism: Homo sapiens
Source: Harmonizome dataset HMDB Metabolites of Enzymes
Set type: metabolite
Association: protein-metabolite associations by manual literature curation
Measurement: association by literature curation

Genes (34):
- MOGAT3 (monoacylglycerol O-acyltransferase 3)
- LIPC (lipase C, hepatic type)
- APOA4 (apolipoprotein A4)
- CEL (carboxyl ester lipase)
- MOGAT1 (monoacylglycerol O-acyltransferase 1)
- LIPE (lipase E, hormone sensitive type)
- CPT2 (carnitine palmitoyltransferase 2)
- PLB1 (phospholipase B1)
- MGLL (monoglyceride lipase)
- APOB (apolipoprotein B)
- DGAT2 (diacylglycerol O-acyltransferase 2)
- CES1 (carboxylesterase 1)
- PNPLA4 (patatin like domain 4, phospholipase and triacylglycerol lipase)
- PNLIP (pancreatic lipase)
- LIPG (lipase G, endothelial type)
- LIPA (lipase A, lysosomal acid type)
- LIPF (lipase F, gastric type)
- MOGAT2 (monoacylglycerol O-acyltransferase 2)
- APOC3 (apolipoprotein C3)
- APOE (apolipoprotein E)
- APOA5 (apolipoprotein A5)
- APOA1 (apolipoprotein A1)
- CETP (cholesteryl ester transfer protein)
- PNLIPRP1 (pancreatic lipase related protein 1)
- MTTP (microsomal triglyceride transfer protein)
- CPT1B (carnitine palmitoyltransferase 1B)
- PNPLA3 (patatin like domain 3, 1-acylglycerol-3-phosphate O-acyltransferase)
- CD36 (CD36 molecule (CD36 blood group))
- LPL (lipoprotein lipase)
- PNLIPRP2 (pancreatic lipase related protein 2 (gene/pseudogene))
- DGAT1 (diacylglycerol O-acyltransferase 1)
- P4HB (prolyl 4-hydroxylase subunit beta)
- CPT1A (carnitine palmitoyltransferase 1A)
- SLC27A1 (solute carrier family 27 member 1)

Gene list: TG(24:1(15Z)/20:4(5Z,8Z,11Z,14Z)/20:3n6)
Link: http://www.hmdb.ca/metabolites/HMDB52225
